# abnormality of the phalanges of the 2nd finger

Organism: Homo sapiens
Source: Harmonizome dataset HPO Gene-Disease Associations
Set type: phenotype
Association: gene-phenotype associations by mapping disease genes to disease phenotypes
Measurement: association by data aggregation

Abnormality of the phalanges of the 2nd (index) finger. (Human Phenotype Ontology, HP_0009541)

Genes (8):
BMP2, BMPR1B, COL2A1, FGFR2, GDF5, MYCN, RUNX2, TWIST1

Link: http://compbio.charite.de/hpoweb/showterm?id=HP:0009541
